Organism: Homo sapiens
Source: Human Phenotype Ontology gene annotations

Genes with this phenotype in their diseases (1):
- SLC22A5 (solute carrier family 22 member 5): systemic primary carnitine deficiency disease (OMIM:212140)

Phenotype: Decreased carnitine level in liver
Identifier: HP:0045061
Parent terms: is a Abnormal liver metabolite concentration
